Organism: Drosophila melanogaster
Source: Alliance of Genome Resources curated wild-type expression

Genes expressed here (1):
- Con (Connectin): (embryonic stage 12, RNA in situ) PMID:1363542

Structure: larval mandibular segment sense organ
Any larval sense organ (FBbt:00002639) that is part of some mandibular segment (FBbt:00000012).
Identifier: FBbt:00002685
Parent terms: is a embryonic/larval head sense organ; part of larval mandibular segment
